Gene list: Norovirus Hu/GI/10360/2010/VNM viral genome-linked protein (gene: POL)
Species: Homo sapiens
Database: Enrichr library Virus-Host PPI P-HIPSTer 2020
Set type: human proteins that interact, or are predicted to interact, with a virus or viral protein
Resource: http://phipster.org/

Genes (13):
- APP (amyloid beta precursor protein)
- CDK2 (cyclin dependent kinase 2)
- CSNK2A1 (casein kinase 2 alpha 1)
- CTNNB1 (catenin beta 1)
- ESR1 (estrogen receptor 1)
- GRB2 (growth factor receptor bound protein 2)
- GSK3B (glycogen synthase kinase 3 beta)
- MT-CO3 (mitochondrially encoded cytochrome c oxidase III)
- PSMD1 (proteasome 26S subunit, non-ATPase 1)
- SRC (SRC proto-oncogene, non-receptor tyrosine kinase)
- STAT1 (signal transducer and activator of transcription 1)
- STAT3 (signal transducer and activator of transcription 3)
- TRIB3 (tribbles pseudokinase 3)
